Organism: Mus musculus
Source: Alliance of Genome Resources curated wild-type expression (part 3 of 3)
Aspect: anatomical structure
Further genes annotated only to more specific terms: 833

Genes expressed here, continued:
- Rpl7: (TS04, RT-PCR) PMID:15806558
- Rpl7l1: (TS04, RT-PCR) PMID:23211737
- Rps16: (TS04, RT-PCR) PMID:15806558
- Rps6: (TS04, western) PMID:33052068
- Rps6ka1: (TS04, RT-PCR) PMID:15305288
- Rps6kb1: (TS04, western) PMID:33052068
- Rptor: (TS04, western) PMID:33052068
- Rrp7a: (TS04, RT-PCR) PMID:23211737
- Rsph3a (radial spoke 3A homolog (Chlamydomonas)): (TS04, RT-PCR) PMID:16964442
- Rtcb: (TS04, RT-PCR) PMID:20510672
- Rtn2 (reticulon 2 (Z-band associated protein)): (TS05, northern) PMID:9530622
- Rtn4: (TS04, RT-PCR) PMID:27869233
- Runx1t1: (TS04, RT-PCR) PMID:16964442
- Rxra: (TS04, RT-PCR) PMID:22982455; (TS04, RT-PCR) PMID:20412781; 1 more
- Rxrb: (TS05, RT-PCR) PMID:20412781; (TS04, RT-PCR) PMID:20412781
- Sall1: (TS05, RT-PCR) PMID:20412781; (TS04, RT-PCR) PMID:20412781
- Sall4: (TS04, RT-PCR) PMID:24670652; (TS04, RT-PCR) PMID:20412781; 1 more
- Sarnp: (TS05, RT-PCR) PMID:20412781; (TS04, RT-PCR) PMID:20412781
- Sars1: (TS04, RT-PCR)
- Sart1: (TS05, RT-PCR) PMID:20412781; (TS04, RT-PCR) PMID:20412781
- Satb1: (TS05, RT-PCR) PMID:20412781; (TS04, RT-PCR) PMID:20412781
- Satb2: (TS04, RT-PCR) PMID:20412781; (TS05, RT-PCR) PMID:20412781
- Scaper: (TS05, RT-PCR) PMID:20412781; (TS04, RT-PCR) PMID:20412781
- Scarb1: (TS04, RT-PCR) PMID:33927296
- Scarf1: (TS04, RT-PCR) PMID:33927296
- Scpep1: (TS04, RT-PCR) PMID:30026265
- Sdc4: (TS04, RT-PCR) PMID:16998848
- Sdhaf2: (TS04, RT-PCR)
- Selenoh: (TS06, northern) PMID:17337453
- Sema6a: (TS04, RT-PCR) PMID:30026265
- Sertad2: (TS04, RT-PCR) PMID:20412781
- Setd1a: (TS05, RT-PCR) PMID:24550110; (TS04, RT-PCR) PMID:21123813; 1 more
- Setd1b: (TS04, RT-PCR) PMID:24550110; (TS04, RT-PCR) PMID:21123813; 1 more
- Sf1 (splicing factor 1): (TS04, RT-PCR) PMID:20412781; (TS05, RT-PCR) PMID:20412781
- Sf3b1: (TS04, RT-PCR) PMID:23211737
- Sf3b2 (splicing factor 3b, subunit 2): (TS05, RT-PCR) PMID:20412781; (TS04, RT-PCR) PMID:20412781
- Sf3b4 (splicing factor 3b, subunit 4): (TS06, RT-PCR) PMID:31900962
- Sf3b6: (TS04, RT-PCR) PMID:23211737
- Sfrp1 (secreted frizzled-related protein 1): (TS04, RT-PCR) PMID:15880404
- Sfrp2 (secreted frizzled-related protein 2): (TS04, RT-PCR) PMID:15880404
- Sfrp5: (TS04, RT-PCR) PMID:15880404
- Shc1: (TS05, RT-PCR) PMID:27385725; (TS05, western) PMID:27385725
- Siah1a: (TS04, RT-PCR) PMID:22132158
- Sin3a: (TS05, RT-PCR) PMID:15919778; (TS04, RT-PCR) PMID:15919778
- Sin3b: (TS04, RT-PCR) PMID:15919778; (TS05, RT-PCR) PMID:15919778
- Sirt1: (TS04, RT-PCR) PMID:20644252
- Sirt2: (TS04, RT-PCR) PMID:20644252
- Sirt3: (TS04, RT-PCR) PMID:20644252
- Sirt4: (TS04, RT-PCR) PMID:20644252
- Sirt5: (TS04, RT-PCR) PMID:20644252
- Sirt6: (TS04, RT-PCR) PMID:20644252
- Sirt7 (sirtuin 7): (TS04, RT-PCR) PMID:20644252
- Six4: (TS05, RT-PCR) PMID:20412781; (TS04, RT-PCR) PMID:20412781
- Ska2: (TS04, RT-PCR)
- Skil: (TS05, RT-PCR) PMID:20412781; (TS04, RT-PCR) PMID:20412781
- Skp1: (TS04, RT-PCR) PMID:20412781; (TS05, RT-PCR) PMID:20412781
- Slc16a1: (TS04, RT-PCR) PMID:12056458
- Slc16a3: (TS04, RT-PCR) PMID:12056458; (TS04, RT-PCR) PMID:18385447
- Slc16a7: (TS04, RT-PCR) PMID:12056458; (TS04, RT-PCR) PMID:18385447
- Slc19a1: (TS04, RT-PCR) PMID:23904512
- Slc2a1: (TS04, RT-PCR) PMID:8147898; (TS04, RT-PCR) PMID:15515055; 6 more
- Slc2a12: (TS04, RT-PCR) PMID:15465484
- Slc2a2: (TS04, RT-PCR) PMID:9688872; (TS04, immunohistochemistry) PMID:9688872
- Slc2a3: (TS04, western) PMID:9108057; (TS04, RT-PCR) PMID:15515055; 3 more
- Slc2a8 (solute carrier family 2, (facilitated glucose transporter), member 8): (TS04, western) PMID:10860996
- Slc2a9: (TS04, western) PMID:14657010; (TS04, RT-PCR) PMID:14657010
- Slc30a1: (TS04, RT-PCR) PMID:25143461
- Slc30a3: (TS04, RT-PCR) PMID:25143461
- Slc30a4: (TS04, RT-PCR) PMID:25143461
- Slc30a5: (TS04, RT-PCR) PMID:25143461
- Slc35e2: (TS04, RT-PCR) PMID:27869233
- Slc39a10: (TS04, RT-PCR) PMID:25143461
- Slc39a6: (TS04, RT-PCR) PMID:25143461
- Slc39a8: (TS04, RT-PCR) PMID:25143461
- Slc46a1: (TS04, RT-PCR) PMID:23904512
- Slc6a20a: (TS04, RT-PCR) PMID:19029042
- Slc6a4: (TS04, RT-PCR) PMID:18304982
- Slc6a7: (TS04, RT-PCR) PMID:19029042
- Slc7a5 (solute carrier family 7 (cationic amino acid transporter, y+ system), member 5): (TS05, RT-PCR) PMID:19193433; (TS04, RT-PCR) PMID:19193433
- Slc9a1: (TS04, RT-PCR) PMID:9590530; (TS04, RT-PCR) PMID:23677982
- Slitrk5: (TS06, northern) PMID:14550773
- Slitrk6: (TS06, northern) PMID:14550773
- Sltm: (TS04, RT-PCR) PMID:20412781; (TS05, RT-PCR) PMID:20412781
- Smad1: (TS04, RT-PCR) PMID:20412781; (TS05, RT-PCR) PMID:20412781
- Smad2: (TS05, RT-PCR) PMID:20412781; (TS04, RT-PCR) PMID:20412781
- Smad3 (SMAD family member 3): (TS04, RT-PCR) PMID:20412781; (TS05, RT-PCR) PMID:20412781
- Smad4: (TS05, RT-PCR) PMID:20412781; (TS04, RT-PCR) PMID:20412781
- Smad7 (SMAD family member 7): (TS05, RT-PCR) PMID:20412781; (TS04, RT-PCR) PMID:20412781
- Smarca2: (TS05, RT-PCR) PMID:20412781; (TS04, RT-PCR) PMID:20412781
- Smarca4: (TS04, RT-PCR) PMID:24670652
- Smarca5 (SNF2 related chromatin remodeling ATPase 5): (TS04, RT-PCR) PMID:20412781; (TS05, RT-PCR) PMID:20412781
- Smarcb1: (TS04, RT-PCR) PMID:20412781; (TS05, RT-PCR) PMID:20412781
- Smarcc1: (TS04, RT-PCR) PMID:20412781; (TS05, RT-PCR) PMID:20412781
- Smarcd1: (TS04, RT-PCR) PMID:20412781; (TS05, RT-PCR) PMID:20412781
- Smarcd2: (TS04, RT-PCR) PMID:20412781; (TS05, RT-PCR) PMID:20412781
- Smarce1: (TS04, RT-PCR) PMID:20412781; (TS05, RT-PCR) PMID:20412781
- Smim14: (TS04, RT-PCR) PMID:27869233
- Smn1: (TS04, western) PMID:35848514; (TS04, RT-PCR) PMID:20412781; 1 more
- Smoc2: (TS04, RT-PCR) PMID:16964442
- Smyd3: (TS05, RT-PCR) PMID:25918436
- Snai1: (TS05, RT-PCR) PMID:20412781; (TS04, RT-PCR) PMID:20412781; 1 more
- Snai2: (TS04, RT-PCR) PMID:20046880
- Snapc4: (TS04, RT-PCR) PMID:20412781; (TS05, RT-PCR) PMID:20412781
- Snd1: (TS04, RT-PCR) PMID:23571754
- Snrpg: (TS04, RT-PCR) PMID:37669129
- Snrpn: (TS04, RT-PCR) PMID:19293340
- Sod1: (TS04, RT-PCR) PMID:10421798
- Sod2: (TS04, RT-PCR) PMID:10421798
- Sohlh2 (spermatogenesis and oogenesis specific basic helix-loop-helix 2): (TS04, RT-PCR) PMID:20412781; (TS05, RT-PCR) PMID:20412781
- Sos1: (TS04, RT-PCR) PMID:15305288
- Sox13: (TS04, RT-PCR) PMID:20412781; (TS05, RT-PCR) PMID:20412781
- Sox15: (TS04, RT-PCR) PMID:20412781; (TS05, RT-PCR) PMID:20412781
- Sox17: (TS05, RT-PCR) PMID:20412781; (TS04, RT-PCR) PMID:20412781
- Sox2: (TS04, RT-PCR) PMID:39194072; (TS04, RT-PCR) PMID:36167966; 7 more
- Sox21: (TS04, RT-PCR) PMID:20412781; (TS05, RT-PCR) PMID:20412781
- Sox3: (TS05, RT-PCR) PMID:20412781
- Sox6: (TS05, RT-PCR) PMID:20412781; (TS04, RT-PCR) PMID:20412781
- Sox7: (TS05, RT-PCR) PMID:20412781; (TS04, RT-PCR) PMID:20412781
- Sp1: (TS04, western) PMID:9041129; (TS04, RT-PCR) PMID:9041129; 4 more
- Sp2: (TS05, RT-PCR) PMID:20412781
- Sp3: (TS05, RT-PCR) PMID:20412781; (TS04, RT-PCR) PMID:20412781
- Sp4: (TS04, RT-PCR) PMID:20412781; (TS05, RT-PCR) PMID:20412781
- Spata6: (TS04, RT-PCR) PMID:12771232
- Spdef: (TS05, RT-PCR) PMID:20412781
- Spic: (TS05, RT-PCR) PMID:20412781; (TS04, RT-PCR) PMID:20412781; 1 more
- Spp1: (TS04, RT-PCR) PMID:9649510; (TS06, RT-PCR) PMID:9649510
- Spry4: (TS04, RT-PCR) PMID:29964027
- Src: (TS04, RT-PCR) PMID:21901128
- Srcap: (TS05, RT-PCR) PMID:20412781; (TS04, RT-PCR) PMID:20412781
- Srebf1: (TS04, RT-PCR) PMID:20412781; (TS05, RT-PCR) PMID:20412781
- Srf: (TS04, RT-PCR) PMID:20412781; (TS05, RT-PCR) PMID:20412781
- Sry: (TS05, RT-PCR) PMID:7766412; (TS05, RNase protection) PMID:7766412
- Ssb (small RNA binding exonuclease protection factor La): (TS04, RT-PCR) PMID:15895466
- Ssrp1: (TS04, RT-PCR) PMID:20412781; (TS05, RT-PCR) PMID:20412781
- St14: (TS04, RT-PCR) PMID:15848395
- St7: (TS04, RT-PCR) PMID:16964442
- Stab1: (TS04, RT-PCR) PMID:33927296
- Stat1: (TS04, RT-PCR) PMID:20412781; (TS05, RT-PCR) PMID:20412781
- Stat2: (TS05, RT-PCR) PMID:20412781; (TS04, RT-PCR) PMID:20412781
- Stat3: (TS05, RT-PCR) PMID:20412781; (TS04, RT-PCR) PMID:20412781
- Stat5a: (TS05, RT-PCR) PMID:20412781; (TS04, RT-PCR) PMID:20412781
- Stat5b: (TS05, RT-PCR) PMID:20412781; (TS04, RT-PCR) PMID:20412781
- Stau1: (TS04, western) PMID:18585410
- Stc1: (TS05, RT-PCR) PMID:15919778; (TS04, RT-PCR) PMID:15919778
- Stmn1: (TS05, RT-PCR) PMID:1438949
- Stmn2: (TS04, RT-PCR) PMID:1438949; (TS05, RT-PCR) PMID:1438949
- Stmn3: (TS04, RT-PCR) PMID:27869233
- Strn3: (TS04, RT-PCR)
- Stx2: (TS04, RT-PCR) PMID:15685636
- Suds3: (TS04, RT-PCR) PMID:23123966; (TS04, western) PMID:23123966
- Supt6: (TS04, RT-PCR) PMID:30846735
- Surf6: (TS04, RT-PCR) PMID:16855206
- Suv39h1: (TS04, RT-PCR) PMID:27869233; (TS04, RT-PCR) PMID:17015433
- Tacc2: (TS04, RT-PCR) PMID:15237213
- Tacc3: (TS04, RT-PCR) PMID:15237213
- Taf12: (TS04, RT-PCR) PMID:20412781; (TS05, RT-PCR) PMID:20412781
- Taf13 (TATA-box binding protein associated factor 13): (TS04, RT-PCR) PMID:38593904
- Taf1d: (TS04, RT-PCR) PMID:37669129
- Taf6: (TS05, RT-PCR) PMID:20412781; (TS04, RT-PCR) PMID:20412781
- Taf8: (TS04, RT-PCR) PMID:11076765
- Tap1: (TS04, RT-PCR) PMID:9764360
- Tardbp (TAR DNA binding protein): (TS04, RT-PCR) PMID:20014337
- Tbl1xr1: (TS04, RT-PCR) PMID:27869233
- Tbp: (TS04, RT-PCR) PMID:16412700; (TS04, RT-PCR) PMID:9041129; 2 more
- Tbpl1: (TS04, RT-PCR) PMID:20412781; (TS04, RT-PCR) PMID:16412700; 1 more
- Tbx1: (TS05, RT-PCR) PMID:7920656
- Tbx15 (T-box 15): (TS04, RT-PCR) PMID:20412781
- Tbx20 (T-box 20): (TS05, RT-PCR) PMID:20412781; (TS04, RT-PCR) PMID:20412781
- Tbx3: (TS04, RT-PCR) PMID:20412781; (TS05, RT-PCR) PMID:7920656; 1 more
- Tcea1: (TS04, RT-PCR) PMID:20412781; (TS05, RT-PCR) PMID:20412781
- Tcea3: (TS04, RT-PCR) PMID:20412781; (TS05, RT-PCR) PMID:20412781
- Tcf12: (TS04, RT-PCR) PMID:20412781; (TS05, RT-PCR) PMID:20412781
- Tcf20: (TS04, RT-PCR) PMID:20412781; (TS05, RT-PCR) PMID:20412781
- Tcf4: (TS05, RT-PCR) PMID:20412781; (TS04, RT-PCR) PMID:20412781
- Tcf7: (TS04, RT-PCR) PMID:20412781; (TS05, RT-PCR) PMID:20412781
- Tcf7l1: (TS05, RT-PCR) PMID:20412781; (TS04, RT-PCR) PMID:20412781
- Tcf7l2: (TS05, RT-PCR) PMID:20412781; (TS04, RT-PCR) PMID:20412781
- Tdpoz1: (TS04, RT-PCR) PMID:14693377
- Tdpoz3: (TS04, RT-PCR) PMID:14693377
- Tdpoz5: (TS04, RT-PCR) PMID:14693377
- Tead1 (TEA domain family member 1): (TS04, RT-PCR) PMID:20412781; (TS04, RT-PCR) PMID:18083014; 2 more
- Tead2: (TS04, RT-PCR) PMID:18083014; (TS04, RT-PCR) PMID:9169843; 3 more
- Tead4: (TS04, RT-PCR) PMID:19289085; (TS04, RT-PCR) PMID:18083014; 1 more
- Tef (thyrotroph embryonic factor): (TS05, RT-PCR) PMID:20412781
- Terf1: (TS04, RT-PCR) PMID:20412781; (TS05, RT-PCR) PMID:20412781
- Tert: (TS05, RT-PCR) PMID:20412781; (TS04, RT-PCR) PMID:20412781
- Tes: (TS05, RT-PCR) PMID:20412781; (TS04, RT-PCR) PMID:20412781
- Tet1: (TS04, RT-PCR) PMID:24670652
- Tfam: (TS04, RT-PCR) PMID:20412781; (TS04, RT-PCR) PMID:15895466; 1 more
- Tfap2a: (TS04, RT-PCR) PMID:20412781; (TS04, RT-PCR) PMID:16672719; 1 more
- Tfap2c (transcription factor AP-2, gamma): (TS05, RT-PCR) PMID:20412781; (TS04, RT-PCR) PMID:20412781; 2 more
- Tfap2e: (TS04, RT-PCR) PMID:16672719
- Tfap4: (TS05, RT-PCR) PMID:20412781; (TS04, RT-PCR) PMID:20412781
- Tfb1m: (TS04, RT-PCR) PMID:15895466
- Tfb2m: (TS04, RT-PCR) PMID:15895466
- Tfcp2: (TS05, RT-PCR) PMID:20412781; (TS04, RT-PCR) PMID:20412781
- Tfcp2l1: (TS04, RT-PCR) PMID:20412781; (TS05, RT-PCR) PMID:20412781
- Tfdp1: (TS05, RT-PCR) PMID:20412781; (TS04, RT-PCR) PMID:20412781
- Tfdp2: (TS04, RT-PCR) PMID:20412781; (TS05, RT-PCR) PMID:20412781
- Tfe3: (TS05, RT-PCR) PMID:20412781; (TS04, RT-PCR) PMID:20412781
- Tfeb: (TS04, RT-PCR) PMID:20412781; (TS05, RT-PCR) PMID:20412781
- Tgfbr1: (TS05, RT-PCR) PMID:9921650
- Tgfbr2: (TS05, RT-PCR) PMID:9921650
- Tgfbr3: (TS04, RT-PCR) PMID:19539053
- Tgif1 (TGFB-induced factor homeobox 1): (TS04, RT-PCR) PMID:20412781; (TS05, RT-PCR) PMID:20412781
- Tgif2: (TS05, RT-PCR) PMID:20412781; (TS04, RT-PCR) PMID:20412781
- Tgm2 (transglutaminase 2, C polypeptide): (TS04, RT-PCR) PMID:8858601; (TS04, northern) PMID:9771644
- Tgs1: (TS04, RT-PCR) PMID:22982455
- Thap4: (TS04, RT-PCR) PMID:20412781; (TS05, RT-PCR) PMID:20412781
- Thap7: (TS05, RT-PCR) PMID:20412781; (TS04, RT-PCR) PMID:20412781
- Thoc1: (TS04, RT-PCR) PMID:16705185
- Thoc2: (TS04, RT-PCR) PMID:24315442
- Thoc5: (TS04, RT-PCR) PMID:24315442
- Thra: (TS05, RT-PCR) PMID:20412781; (TS04, RT-PCR) PMID:20412781
- Timp1: (TS04, RT-PCR) PMID:7743917
- Timp2: (TS04, RT-PCR) PMID:7743917
- Timp3: (TS04, RT-PCR) PMID:7743917
- Tjp1 (tight junction protein 1): (TS05, western) PMID:9169849; (TS05, RT-PCR) PMID:9169849; 2 more
- Tjp2: (TS05, western) PMID:18817772; (TS04, RT-PCR) PMID:18817772; 1 more
- Tktl1: (TS04, RT-PCR) PMID:24392079
- Tle3: (TS05, RT-PCR) PMID:20412781; (TS04, RT-PCR) PMID:20412781
- Tmed2: (TS06, RT-PCR) PMID:20178780; (TS04, RT-PCR) PMID:20178780
- Tmed8: (TS04, RT-PCR) PMID:9136115
- Tmem109: (TS04, RT-PCR) PMID:16964442
- Tmx2: (TS04, RT-PCR)
- Toe1: (TS05, RT-PCR) PMID:20412781; (TS04, RT-PCR) PMID:20412781; 1 more
- Tomm6: (TS05, RT-PCR) PMID:20412781; (TS04, RT-PCR) PMID:20412781
- Tor1aip2: (TS04, RT-PCR) PMID:22871540
- Tox4: (TS04, RT-PCR) PMID:20412781; (TS05, RT-PCR) PMID:20412781
- Tpk1: (TS04, RT-PCR)
- Trim24: (TS05, RT-PCR) PMID:20412781; (TS04, RT-PCR) PMID:20412781
- Trim25: (TS04, RT-PCR) PMID:10426580
- Trim28: (TS06, RNA in situ) PMID:10851139; (TS04, RT-PCR) PMID:20412781; 1 more
- Trim43a: (TS04, RT-PCR) PMID:19703589
- Trim43b: (TS04, RT-PCR) PMID:19703589
- Trim43c: (TS04, RT-PCR) PMID:19703589
- Triml1: (TS04, western) PMID:19156909; (TS04, RT-PCR) PMID:19156909
- Trip6: (TS05, RT-PCR) PMID:20412781; (TS04, RT-PCR) PMID:30026265; 1 more
- Trp53: (TS05, RT-PCR) PMID:20412781; (TS04, northern) PMID:9771644; 1 more
- Trps1: (TS04, RT-PCR) PMID:20412781; (TS05, RT-PCR) PMID:20412781
- Tsc22d1: (TS05, RT-PCR) PMID:20412781; (TS04, RT-PCR) PMID:20412781
- Tsc22d3: (TS04, RT-PCR) PMID:20412781; (TS05, RT-PCR) PMID:20412781
- Tsc22d4: (TS04, RT-PCR) PMID:20412781; (TS05, RT-PCR) PMID:20412781
- Tsix: (TS04, RT-PCR) PMID:10329421
- Ttf1: (TS05, RT-PCR) PMID:20412781; (TS04, RT-PCR) PMID:20412781
- Tut7: (TS04, RT-PCR) PMID:20412781; (TS05, RT-PCR) PMID:20412781
- Txnrd3: (TS04, RT-PCR) PMID:27869233
- Ube2a: (TS04, RT-PCR) PMID:27869233
- Ubl5: (TS04, RT-PCR) PMID:37669129
- Ubp1: (TS05, RT-PCR) PMID:20412781; (TS04, RT-PCR) PMID:20412781
- Ubtf (upstream binding transcription factor, RNA polymerase I): (TS04, RT-PCR) PMID:20412781; (TS05, RT-PCR) PMID:20412781
- Ubtfl1 (upstream binding transcription factor, RNA polymerase I-like 1): (TS04, RT-PCR) PMID:19915186; (TS04, western) PMID:19915186
- Uhrf1: (TS04, RT-PCR) PMID:20412781; (TS05, RT-PCR) PMID:20412781
- Uhrf2: (TS04, RT-PCR) PMID:20412781; (TS05, RT-PCR) PMID:20412781
- Unc5c (unc-5 netrin receptor C): (TS04, RT-PCR) PMID:19539053
- Unk: (TS04, RT-PCR) PMID:20412781; (TS05, RT-PCR) PMID:20412781
- Uri1: (TS04, RT-PCR) PMID:20412781; (TS05, RT-PCR) PMID:20412781
- Use1: (TS04, RT-PCR) PMID:16939003
- Usf1: (TS04, RT-PCR) PMID:20412781; (TS05, RT-PCR) PMID:20412781
- Usf2: (TS05, RT-PCR) PMID:20412781; (TS04, RT-PCR) PMID:20412781
- Usp2: (TS04, RT-PCR) PMID:16964442
- Uspl1: (TS04, RT-PCR) PMID:27869233
- Utf1: (TS05, RT-PCR) PMID:20412781; (TS04, RT-PCR) PMID:20412781
- Uty: (TS04, RT-PCR) PMID:20412781; (TS05, RT-PCR) PMID:8944031; 1 more
- Vcp: (TS04, western) PMID:30476006; (TS04, RT-PCR) PMID:30476006
- Vdac2: (TS04, RT-PCR) PMID:16998848
- Vegfa (vascular endothelial growth factor A): (TS04, RT-PCR) PMID:15515055; (TS04, RT-PCR) PMID:21160191
- Vezf1: (TS04, RT-PCR) PMID:20412781; (TS05, RT-PCR) PMID:20412781
- Vim: (TS04, RT-PCR) PMID:12128098
- Vnn3: (TS04, RT-PCR) PMID:15919778; (TS05, RT-PCR) PMID:15919778
- Vps35: (TS04, RT-PCR) PMID:8678978
- Washc4: (TS04, RT-PCR)
- Wbp4: (TS04, RT-PCR) PMID:20412781; (TS05, RT-PCR) PMID:20412781
- Wdr1 (WD repeat domain 1): (TS04, RT-PCR) PMID:27994054; (TS04, western) PMID:27994054
- Wdr43: (TS04, RT-PCR) PMID:37669129
- Wdr74: (TS04, RT-PCR) PMID:21799883
- Wiz: (TS04, RT-PCR) PMID:20412781
- Wnt1: (TS04, RT-PCR) PMID:15880404; (TS04, RT-PCR) PMID:18351675; 1 more
- Wnt10b: (TS05, RT-PCR) PMID:15044261; (TS04, RT-PCR) PMID:15880404; 1 more
- Wnt11 (WNT family member 11): (TS04, RT-PCR) PMID:18351675; (TS04, RT-PCR) PMID:15880404; 1 more
- Wnt16: (TS04, RT-PCR) PMID:18351675
- Wnt2: (TS04, RT-PCR) PMID:15880404
- Wnt2b: (TS05, RT-PCR) PMID:15044261; (TS04, RT-PCR) PMID:15880404; 1 more
- Wnt3: (TS05, RT-PCR) PMID:15044261; (TS04, RT-PCR) PMID:15880404
- Wnt3a: (TS04, RT-PCR) PMID:15880404; (TS04, RT-PCR) PMID:18351675
- Wnt4: (TS05, RT-PCR) PMID:15044261; (TS04, RT-PCR) PMID:15880404
- Wnt5a (WNT family member 5A): (TS05, RT-PCR) PMID:15044261; (TS04, RT-PCR) PMID:18351675; 1 more
- Wnt5b: (TS04, RT-PCR) PMID:15880404; (TS04, RT-PCR) PMID:18351675; 1 more
- Wnt6: (TS05, RT-PCR) PMID:15044261; (TS04, RT-PCR) PMID:15880404; 1 more
- Wnt7a: (TS04, RT-PCR) PMID:18351675; (TS05, RT-PCR) PMID:15044261
- Wnt7b: (TS05, RT-PCR) PMID:15044261; (TS04, RT-PCR) PMID:18351675; 1 more
- Wnt8a: (TS04, RT-PCR) PMID:15880404
- Wnt9a: (TS04, RT-PCR) PMID:15880404
- Wnt9b: (TS04, RT-PCR) PMID:18351675
- Wwtr1: (TS04, RT-PCR) PMID:19289085
- Xbp1 (X-box binding protein 1): (TS05, RT-PCR) PMID:20412781; (TS04, RT-PCR) PMID:20412781
- Xist: (TS04, RT-PCR) PMID:20185572; (TS04, RT-PCR) PMID:24899465
- Xpo1: (TS04, RT-PCR) PMID:15237213
- Xrcc6: (TS05, RT-PCR) PMID:20412781; (TS04, RT-PCR) PMID:20412781
- Yaf2: (TS04, RT-PCR) PMID:14557078
- Yap1: (TS04, RT-PCR) PMID:19289085
- Ybx2: (TS04, RT-PCR) PMID:11566752
- Yes1: (TS04, RT-PCR) PMID:21901128
- Yy1: (TS04, western) PMID:28682643; (TS04, RT-PCR) PMID:20412781; 1 more
- Zbed4: (TS05, RT-PCR) PMID:20412781; (TS04, RT-PCR) PMID:20412781
- Zbed6: (TS04, RT-PCR) PMID:27869233
- Zbtb17: (TS04, RT-PCR) PMID:20412781; (TS05, RT-PCR) PMID:20412781
- Zbtb20: (TS04, RT-PCR) PMID:20412781
- Zbtb21: (TS05, RT-PCR) PMID:20412781; (TS04, RT-PCR) PMID:20412781
- Zbtb22: (TS05, RT-PCR) PMID:20412781; (TS04, RT-PCR) PMID:20412781
- Zbtb24: (TS04, RT-PCR) PMID:20412781
- Zbtb33: (TS05, RT-PCR) PMID:20412781; (TS04, RT-PCR) PMID:20412781
- Zbtb35: (TS05, RT-PCR) PMID:20412781; (TS04, RT-PCR) PMID:20412781
- Zbtb37: (TS05, RT-PCR) PMID:20412781; (TS04, RT-PCR) PMID:20412781
- Zbtb41: (TS04, RT-PCR) PMID:20412781; (TS05, RT-PCR) PMID:20412781
- Zbtb43: (TS04, RT-PCR) PMID:20412781; (TS05, RT-PCR) PMID:20412781
- Zbtb44: (TS05, RT-PCR) PMID:20412781; (TS04, RT-PCR) PMID:20412781
- Zbtb46: (TS04, RT-PCR) PMID:20412781; (TS05, RT-PCR) PMID:20412781
- Zbtb48: (TS04, RT-PCR) PMID:20412781; (TS05, RT-PCR) PMID:20412781
- Zbtb7a (zinc finger and BTB domain containing 7a): (TS04, RT-PCR) PMID:20412781; (TS05, RT-PCR) PMID:20412781
- Zbtb7b: (TS04, RT-PCR) PMID:20412781; (TS05, RT-PCR) PMID:20412781
- Zbtb8b: (TS04, RT-PCR) PMID:20412781
- Zc2hc1a: (TS04, RT-PCR) PMID:20412781; (TS05, RT-PCR) PMID:20412781
- Zc3h10: (TS05, RT-PCR) PMID:20412781; (TS04, RT-PCR) PMID:20412781
- Zc3h13: (TS05, RT-PCR) PMID:20412781; (TS04, RT-PCR) PMID:20412781
- Zc3h15: (TS05, RT-PCR) PMID:20412781; (TS04, RT-PCR) PMID:20412781
- Zc3h4: (TS04, RT-PCR) PMID:33246328
- Zc3h6 (zinc finger CCCH type containing 6): (TS05, RT-PCR) PMID:20412781
- Zc3h8: (TS04, RT-PCR) PMID:20412781; (TS05, RT-PCR) PMID:20412781
- Zc3hav1: (TS04, RT-PCR) PMID:20412781; (TS05, RT-PCR) PMID:20412781
- Zcchc14: (TS04, RT-PCR) PMID:20412781; (TS05, RT-PCR) PMID:20412781
- Zdbf2: (TS04, RT-PCR) PMID:22449967
- Zdbf2linc: (TS04, RT-PCR) PMID:23764515
- Zdhhc12: (TS05, RT-PCR) PMID:20412781; (TS04, RT-PCR) PMID:20412781
- Zdhhc13: (TS04, RT-PCR) PMID:20412781; (TS05, RT-PCR) PMID:20412781
- Zdhhc16: (TS05, RT-PCR) PMID:20412781; (TS04, RT-PCR) PMID:20412781
- Zdhhc17: (TS04, RT-PCR) PMID:20412781; (TS05, RT-PCR) PMID:20412781
- Zdhhc2: (TS05, RT-PCR) PMID:20412781; (TS04, RT-PCR) PMID:20412781
- Zdhhc20: (TS05, RT-PCR) PMID:20412781; (TS04, RT-PCR) PMID:20412781
- Zdhhc21: (TS04, RT-PCR) PMID:20412781; (TS05, RT-PCR) PMID:20412781
- Zdhhc24: (TS04, RT-PCR) PMID:20412781; (TS05, RT-PCR) PMID:20412781
- Zdhhc3: (TS04, RT-PCR) PMID:20412781; (TS05, RT-PCR) PMID:20412781
- Zdhhc4: (TS05, RT-PCR) PMID:20412781; (TS04, RT-PCR) PMID:20412781
- Zdhhc5: (TS04, RT-PCR) PMID:20412781; (TS05, RT-PCR) PMID:20412781
- Zdhhc7: (TS05, RT-PCR) PMID:20412781; (TS04, RT-PCR) PMID:20412781
- Zeb1: (TS05, RT-PCR) PMID:20412781; (TS04, RT-PCR) PMID:20412781
- Zfhx3: (TS04, RT-PCR) PMID:20412781; (TS05, RT-PCR) PMID:20412781
- Zfp101: (TS04, RT-PCR) PMID:20412781
- Zfp110: (TS05, RT-PCR) PMID:20412781; (TS04, RT-PCR) PMID:20412781
- Zfp111: (TS04, RT-PCR) PMID:20412781; (TS05, RT-PCR) PMID:20412781
- Zfp113: (TS05, RT-PCR) PMID:20412781; (TS04, RT-PCR) PMID:20412781
- Zfp13: (TS04, RT-PCR) PMID:20412781; (TS05, RT-PCR) PMID:20412781
- Zfp14: (TS04, RT-PCR) PMID:27869233
- Zfp143: (TS04, RT-PCR) PMID:20412781; (TS05, RT-PCR) PMID:20412781
- Zfp148: (TS04, RT-PCR) PMID:20412781; (TS05, RT-PCR) PMID:20412781
- Zfp157: (TS04, RT-PCR) PMID:20412781; (TS05, RT-PCR) PMID:20412781
- Zfp160: (TS04, RT-PCR) PMID:20412781; (TS05, RT-PCR) PMID:20412781
- Zfp180: (TS04, RT-PCR) PMID:20412781
- Zfp207: (TS05, RT-PCR) PMID:20412781; (TS04, RT-PCR) PMID:20412781
- Zfp212 (Zinc finger protein 212): (TS04, RT-PCR) PMID:20412781; (TS05, RT-PCR) PMID:20412781
- Zfp219: (TS05, RT-PCR) PMID:20412781; (TS04, RT-PCR) PMID:20412781
- Zfp236: (TS05, RT-PCR) PMID:20412781; (TS04, RT-PCR) PMID:20412781
- Zfp239: (TS05, RT-PCR) PMID:20412781; (TS04, RT-PCR) PMID:20412781
- Zfp260: (TS05, RT-PCR) PMID:20412781; (TS04, RT-PCR) PMID:20412781
- Zfp263: (TS04, RT-PCR) PMID:20412781
- Zfp277: (TS04, RT-PCR) PMID:20412781; (TS05, RT-PCR) PMID:20412781
- Zfp28: (TS05, RT-PCR) PMID:20412781; (TS04, RT-PCR) PMID:20412781
- Zfp280b: (TS04, RT-PCR) PMID:20412781; (TS05, RT-PCR) PMID:20412781
- Zfp280c: (TS05, RT-PCR) PMID:20412781; (TS04, RT-PCR) PMID:20412781
- Zfp280d: (TS05, RT-PCR) PMID:20412781; (TS04, RT-PCR) PMID:20412781
- Zfp282: (TS04, RT-PCR) PMID:20412781; (TS05, RT-PCR) PMID:20412781
- Zfp292: (TS05, RT-PCR) PMID:20412781; (TS04, RT-PCR) PMID:20412781
- Zfp296: (TS05, RT-PCR) PMID:20412781; (TS04, RT-PCR) PMID:20412781
- Zfp322a: (TS05, RT-PCR) PMID:20412781; (TS04, RT-PCR) PMID:20412781
- Zfp324: (TS04, RT-PCR) PMID:20412781; (TS05, RT-PCR) PMID:20412781
- Zfp326: (TS04, RT-PCR) PMID:20412781; (TS05, RT-PCR) PMID:20412781
- Zfp33b: (TS05, RT-PCR) PMID:20412781; (TS04, RT-PCR) PMID:20412781
- Zfp346: (TS04, RT-PCR) PMID:20412781; (TS05, RT-PCR) PMID:20412781
- Zfp35: (TS04, RT-PCR) PMID:20412781; (TS05, RT-PCR) PMID:20412781
- Zfp354c (zinc finger protein 354C): (TS04, RT-PCR) PMID:20412781
- Zfp36: (TS05, RT-PCR) PMID:20412781; (TS04, RT-PCR) PMID:20412781
- Zfp367: (TS05, RT-PCR) PMID:20412781; (TS04, RT-PCR) PMID:20412781
- Zfp36l1: (TS05, RT-PCR) PMID:20412781; (TS04, RT-PCR) PMID:20412781
- Zfp36l2: (TS04, RT-PCR) PMID:20412781; (TS05, RT-PCR) PMID:20412781
- Zfp37: (TS04, RT-PCR) PMID:20412781; (TS05, RT-PCR) PMID:20412781
- Zfp385a: (TS04, RT-PCR) PMID:20412781; (TS05, RT-PCR) PMID:20412781
- Zfp386: (TS05, RT-PCR) PMID:20412781; (TS04, RT-PCR) PMID:20412781
- Zfp397: (TS04, RT-PCR) PMID:20412781; (TS05, RT-PCR) PMID:20412781
- Zfp398: (TS04, RT-PCR) PMID:20412781; (TS05, RT-PCR) PMID:20412781
- Zfp410: (TS05, RT-PCR) PMID:20412781; (TS04, RT-PCR) PMID:20412781
- Zfp42 (zinc finger protein 42): (TS05, RT-PCR) PMID:18083014; (TS05, RT-PCR) PMID:11969257
- Zfp420: (TS04, RT-PCR) PMID:27869233
- Zfp423 (zinc finger protein 423): (TS05, RT-PCR) PMID:20412781
- Zfp426: (TS05, RT-PCR) PMID:20412781; (TS04, RT-PCR) PMID:20412781
- Zfp438: (TS04, RT-PCR) PMID:20412781; (TS05, RT-PCR) PMID:20412781
- Zfp445: (TS04, RT-PCR) PMID:20412781; (TS05, RT-PCR) PMID:20412781
- Zfp446: (TS05, RT-PCR) PMID:20412781; (TS04, RT-PCR) PMID:20412781
- Zfp451: (TS05, RT-PCR) PMID:20412781; (TS04, RT-PCR) PMID:20412781
- Zfp459: (TS04, RT-PCR) PMID:20412781; (TS05, RT-PCR) PMID:20412781
- Zfp462: (TS04, RT-PCR) PMID:20412781; (TS05, RT-PCR) PMID:20412781
- Zfp472: (TS04, RT-PCR) PMID:20412781; (TS05, RT-PCR) PMID:20412781
- Zfp473: (TS05, RT-PCR) PMID:20412781; (TS04, RT-PCR) PMID:20412781
- Zfp507: (TS05, RT-PCR) PMID:20412781; (TS04, RT-PCR) PMID:20412781
- Zfp512: (TS04, RT-PCR) PMID:20412781; (TS05, RT-PCR) PMID:20412781
- Zfp513: (TS05, RT-PCR) PMID:20412781; (TS04, RT-PCR) PMID:20412781
- Zfp516: (TS05, RT-PCR) PMID:20412781; (TS04, RT-PCR) PMID:20412781
- Zfp52: (TS05, RT-PCR) PMID:20412781; (TS04, RT-PCR) PMID:20412781
- Zfp523: (TS05, RT-PCR) PMID:20412781; (TS04, RT-PCR) PMID:20412781
- Zfp53: (TS04, RT-PCR) PMID:20412781; (TS05, RT-PCR) PMID:20412781
- Zfp54: (TS04, RT-PCR) PMID:20412781
- Zfp553: (TS05, RT-PCR) PMID:20412781; (TS04, RT-PCR) PMID:20412781
- Zfp566 (zinc finger protein 566): (TS05, RT-PCR) PMID:20412781; (TS04, RT-PCR) PMID:20412781
- Zfp57: (TS04, RT-PCR) PMID:20412781; (TS05, RT-PCR) PMID:20412781
- Zfp592: (TS04, RT-PCR) PMID:20412781; (TS05, RT-PCR) PMID:20412781
- Zfp593: (TS04, RT-PCR) PMID:20412781; (TS05, RT-PCR) PMID:20412781
- Zfp598: (TS05, RT-PCR) PMID:20412781; (TS04, RT-PCR) PMID:20412781
- Zfp599: (TS05, RT-PCR) PMID:20412781; (TS04, RT-PCR) PMID:20412781
- Zfp60: (TS04, RT-PCR) PMID:20412781; (TS05, RT-PCR) PMID:20412781
- Zfp609: (TS05, RT-PCR) PMID:20412781; (TS04, RT-PCR) PMID:20412781
- Zfp612 (zinc finger protein 612): (TS04, RT-PCR) PMID:16964442
- Zfp617: (TS05, RT-PCR) PMID:20412781; (TS04, RT-PCR) PMID:20412781
- Zfp622 (zinc finger protein 622): (TS04, RT-PCR) PMID:20412781; (TS05, RT-PCR) PMID:20412781
- Zfp623: (TS05, RT-PCR) PMID:20412781; (TS04, RT-PCR) PMID:20412781
- Zfp638: (TS05, RT-PCR) PMID:20412781; (TS04, RT-PCR) PMID:20412781
- Zfp639: (TS04, RT-PCR) PMID:20412781; (TS05, RT-PCR) PMID:20412781
- Zfp64: (TS05, RT-PCR) PMID:20412781; (TS04, RT-PCR) PMID:20412781
- Zfp644: (TS04, RT-PCR) PMID:20412781; (TS05, RT-PCR) PMID:20412781
- Zfp65 (zinc finger protein 65): (TS04, RT-PCR) PMID:20412781; (TS05, RT-PCR) PMID:20412781
- Zfp653 (zinc finger protein 653): (TS05, RT-PCR) PMID:20412781; (TS04, RT-PCR) PMID:20412781
- Zfp654: (TS05, RT-PCR) PMID:20412781; (TS04, RT-PCR) PMID:20412781
- Zfp655: (TS05, RT-PCR) PMID:20412781; (TS04, RT-PCR) PMID:20412781
- Zfp661: (TS04, RT-PCR) PMID:20412781
- Zfp668: (TS05, RT-PCR) PMID:20412781; (TS04, RT-PCR) PMID:20412781
- Zfp677: (TS04, RT-PCR) PMID:20412781
- Zfp68: (TS04, RT-PCR) PMID:20412781; (TS05, RT-PCR) PMID:20412781
- Zfp687: (TS04, RT-PCR) PMID:20412781; (TS05, RT-PCR) PMID:20412781
- Zfp689: (TS04, RT-PCR) PMID:20412781; (TS05, RT-PCR) PMID:20412781
- Zfp7: (TS05, RT-PCR) PMID:20412781; (TS04, RT-PCR) PMID:20412781
- Zfp704: (TS05, RT-PCR) PMID:20412781; (TS04, RT-PCR) PMID:20412781
- Zfp710: (TS05, RT-PCR) PMID:20412781; (TS04, RT-PCR) PMID:20412781
- Zfp74: (TS04, RT-PCR) PMID:20412781; (TS05, RT-PCR) PMID:20412781
- Zfp740: (TS04, RT-PCR) PMID:20412781; (TS05, RT-PCR) PMID:20412781
- Zfp747: (TS04, RT-PCR) PMID:20412781; (TS05, RT-PCR) PMID:20412781
- Zfp759: (TS05, RT-PCR) PMID:20412781; (TS04, RT-PCR) PMID:20412781
- Zfp764: (TS05, RT-PCR) PMID:20412781; (TS04, RT-PCR) PMID:20412781
- Zfp775: (TS04, RT-PCR) PMID:20412781; (TS05, RT-PCR) PMID:20412781
- Zfp786: (TS04, RT-PCR) PMID:20412781
- Zfp788: (TS05, RT-PCR) PMID:20412781; (TS04, RT-PCR) PMID:20412781
- Zfp790: (TS05, RT-PCR) PMID:20412781; (TS04, RT-PCR) PMID:20412781
- Zfp799: (TS05, RT-PCR) PMID:20412781; (TS04, RT-PCR) PMID:20412781
- Zfp809: (TS04, RT-PCR) PMID:20412781; (TS05, RT-PCR) PMID:20412781
- Zfp810: (TS05, RT-PCR) PMID:20412781; (TS04, RT-PCR) PMID:20412781
- Zfp819: (TS04, RT-PCR) PMID:20412781
- Zfp830: (TS04, RT-PCR) PMID:20412781; (TS05, RT-PCR) PMID:20412781
- Zfp84: (TS04, RT-PCR) PMID:20412781; (TS05, RT-PCR) PMID:20412781
- Zfp866: (TS05, RT-PCR) PMID:20412781; (TS04, RT-PCR) PMID:20412781
- Zfp87: (TS05, RT-PCR) PMID:20412781; (TS04, RT-PCR) PMID:20412781
- Zfp871 (zinc finger protein 871): (TS05, RT-PCR) PMID:20412781; (TS04, RT-PCR) PMID:20412781
- Zfp9: (TS04, RT-PCR) PMID:20412781; (TS05, RT-PCR) PMID:20412781
- Zfp944: (TS04, RT-PCR) PMID:20412781; (TS05, RT-PCR) PMID:20412781
- Zfp954: (TS05, RT-PCR) PMID:20412781; (TS04, RT-PCR) PMID:20412781
- Zfp956: (TS04, RT-PCR) PMID:20412781; (TS05, RT-PCR) PMID:20412781
- Zfp979: (TS05, RT-PCR) PMID:20412781; (TS04, RT-PCR) PMID:20412781
- Zfpl1: (TS05, RT-PCR) PMID:20412781; (TS04, RT-PCR) PMID:20412781
- Zfr: (TS05, RT-PCR) PMID:20412781; (TS04, RT-PCR) PMID:20412781
- Zgpat: (TS05, RT-PCR) PMID:20412781; (TS04, RT-PCR) PMID:20412781
- Zhx3 (zinc fingers and homeoboxes 3): (TS05, RT-PCR) PMID:20412781; (TS04, RT-PCR) PMID:20412781
- Zic5: (TS05, RT-PCR) PMID:20412781; (TS04, RT-PCR) PMID:20412781
- Zkscan1: (TS04, RT-PCR) PMID:20412781; (TS05, RT-PCR) PMID:20412781
- Zkscan14: (TS04, RT-PCR) PMID:20412781; (TS05, RT-PCR) PMID:20412781
- Zkscan17: (TS04, RT-PCR) PMID:20412781; (TS05, RT-PCR) PMID:20412781
- Zkscan3: (TS05, RT-PCR) PMID:20412781; (TS04, RT-PCR) PMID:20412781
- Zkscan6 (zinc finger with KRAB and SCAN domains 6): (TS04, RT-PCR) PMID:20412781; (TS05, RT-PCR) PMID:20412781
- Zkscan8: (TS04, RT-PCR) PMID:20412781; (TS05, RT-PCR) PMID:20412781
- Zmat2 (zinc finger, matrin type 2): (TS04, RT-PCR) PMID:20412781; (TS05, RT-PCR) PMID:20412781
- Zmat3: (TS04, RT-PCR) PMID:20412781; (TS05, RT-PCR) PMID:20412781
- Zmat5: (TS04, RT-PCR) PMID:20412781; (TS05, RT-PCR) PMID:20412781
- Zmiz2: (TS05, RT-PCR) PMID:20412781; (TS04, RT-PCR) PMID:20412781
- Zmym2: (TS05, RT-PCR) PMID:20412781; (TS04, RT-PCR) PMID:20412781
- Zmynd11: (TS04, RT-PCR) PMID:20412781; (TS05, RT-PCR) PMID:20412781
- Zmynd8 (zinc finger, MYND-type containing 8): (TS04, RT-PCR) PMID:20412781; (TS05, RT-PCR) PMID:20412781
- Znhit1: (TS04, RT-PCR) PMID:39194072; (TS04, RT-PCR)
- Znhit2: (TS04, RT-PCR); (TS04, RT-PCR) PMID:39194072
- Zp4-ps: (TS04, RT-PCR) PMID:17015433
- Zrsr2-ps1: (TS04, RT-PCR) PMID:7729597
- Zscan10: (TS04, RT-PCR) PMID:16971461
- Zscan12: (TS04, RT-PCR) PMID:20412781; (TS05, RT-PCR) PMID:20412781
- Zscan20: (TS04, RT-PCR) PMID:20412781; (TS05, RT-PCR) PMID:20412781
- Zscan21: (TS04, RT-PCR) PMID:20412781; (TS05, RT-PCR) PMID:20412781
- Zscan5b: (TS05, RT-PCR) PMID:20412781; (TS04, RT-PCR) PMID:20412781
- Zup1: (TS04, RT-PCR) PMID:20412781; (TS05, RT-PCR) PMID:20412781
- Zwint: (TS04, RT-PCR)
- Zxdc (ZXD family zinc finger C): (TS05, RT-PCR) PMID:20412781; (TS04, RT-PCR) PMID:20412781
- Zyx: (TS05, RT-PCR) PMID:20412781; (TS04, RT-PCR) PMID:20412781

Structure: blastocyst-stage conceptus
Identifier: EMAPA:36046
Parent terms: is a early conceptus
Child terms with annotated genes: second polar body (15); blastocyst (1798)
